# translation elongation factor activity

Organism: Saccharomyces cerevisiae S288C
Source: Gene Ontology annotations
Aspect: molecular function
Evidence codes: IBA biological aspect of ancestor; IDA direct assay; IEA electronic annotation; IGI genetic interaction; IMP mutant phenotype; ISA sequence alignment; ISS sequence or structural similarity; TAS traceable author statement

Functions in chain elongation during polypeptide synthesis at the ribosome.

Genes annotated directly (13):
- ANB1 (translation elongation factor eIF-5A): enables, IEA; IBA; ISA PMID:19424157
- CAM1 (translation elongation factor EF1B gamma): enables, IEA
- EFB1 (translation elongation factor 1 subunit beta): enables, IEA
- EFT1 (elongation factor 2): enables, IDA PMID:17082187; IDA PMID:29069440; TAS PMID:9841679; IBA
- EFT2 (elongation factor 2): enables, IDA PMID:17082187; IDA PMID:29069440; TAS PMID:9841679; IBA
- HEF3 (translation elongation factor EF-3): enables, IMP (part of cytoplasmic translational elongation; part of cellular response to oxidative stress) PMID:33260587; IGI with YEF3 PMID:9544245; IBA; IEA; 1 more
- HYP2 (translation elongation factor eIF-5A): enables, IDA PMID:19424157; IMP PMID:19424157; IEA; IBA
- MEF1 (Mef1p): enables, IEA; IBA; ISA PMID:1935960
- TEF1 (translation elongation factor EF-1 alpha): enables, IMP PMID:10514524; IMP (part of translational elongation) PMID:10514524; IEA; IBA
- TEF2 (translation elongation factor EF-1 alpha): enables, IMP PMID:10514524; IMP (part of translational elongation) PMID:10514524; IEA; IBA
- TEF4 (translation elongation factor EF1B gamma): enables, TAS PMID:9841679; IEA
- TUF1 (translation elongation factor Tu): enables, IDA PMID:3301847; IEA; IBA
- YEF3 (translation elongation factor EF-3): enables, IDA PMID:2670939; IBA; IEA

Complexes and other annotated entities (2):
- Elongation Factor eEF1 complex, variant CAM1: enables, IDA PMID:3528160
- Elongation Factor eEF1 complex, variant TEF4: enables, IDA PMID:3528160

Identifier: GO:0003746
Parent terms: is a translation factor activity
